# negative regulation of wound healing

Organism: Homo sapiens
Source: Gene Ontology annotations
Aspect: biological process
Evidence codes: IC inferred by curator; IDA direct assay; IEA electronic annotation; IMP mutant phenotype; ISS sequence or structural similarity

Any process that decreases the rate, frequency, or extent of the series of events that restore integrity to a damaged tissue, following an injury.

Genes annotated directly (13):
- AJAP1 (adherens junctions associated protein 1): involved in, IDA PMID:16410724
- ALOX5 (arachidonate 5-lipoxygenase): involved in, ISS; IEA
- APCS (amyloid P component, serum): involved in, IC PMID:14607961
- CASK (calcium/calmodulin dependent serine protein kinase): involved in, IMP PMID:18664494
- CD109 (CD109 molecule): involved in, IDA PMID:16754747
- CRK (CRK proto-oncogene, adaptor protein): involved in, IDA PMID:17515907; IMP PMID:17515907
- EPPK1 (epiplakin 1): involved in, IMP PMID:23398049; IEA
- FGF2 (fibroblast growth factor 2): involved in, IDA PMID:19577615
- MIR15B (microRNA 15b): acts upstream of, IMP PMID:23688497
- MMRN1 (multimerin 1): involved in, IDA PMID:19132231; IEA
- SERPINE1 (serpin family E member 1): involved in, IC PMID:8837777
- SMAD3 (SMAD family member 3): involved in, IEA
- WNT4 (Wnt family member 4): involved in, IEA

Complexes and other annotated entities (3):
- 155 kDa platelet multimerin complex: involved in, IDA PMID:19132231
- Multimerin-1 complex: involved in, IDA PMID:19132231
- Platelet glycoprotein Ia* complex: involved in, IDA PMID:19132231

Further genes annotated to more specific terms (52):
ABHD17A ADAMTS18 ADTRP ALOX12 APOE APOH C1QTNF1 CD9 CEACAM1 CLASP1 CLASP2 CPB2 EDN1 F11 F12 F2 FGA FGB FGG FIGNL2 GP1BA KLKB1 KNG1 KRT1 MIR1298
MIR200B MIR34A MYOZ1 NOS3 PDGFA PDGFB PDGFRA PF4 PHLDB2 PLAT PLAU PLG PRKCD PRKG1 PROC PTEN SERPINB2 SERPINE2 SERPINF2 SH2B3 SLC12A2 TFPI THBD TMX1 TNF
TSPAN8 VTN

Identifier: GO:0061045
Parent terms: is a negative regulation of response to external stimulus; is a regulation of wound healing; is a negative regulation of response to wounding
Regulates: negatively regulates wound healing
Child terms with annotated genes: negative regulation of blood coagulation (41); negative regulation of skeletal muscle tissue regeneration (2); negative regulation of vascular wound healing (7); negative regulation of wound healing, spreading of epidermal cells (5)
